Curated Gene Ontology annotations of one organism (part 8 of 13)
Evidence codes: EXP inferred from experiment; IDA direct assay; IEP expression pattern; IMP mutant phenotype; ISS sequence or structural similarity; NAS non-traceable author statement; ND no data; TAS traceable author statement

G-protein alpha-subunit binding (molecular function, GO:0001965)
- RIC8A: enables, ISS
- PLCD4 (1-phosphatidylinositol 4,5-bisphosphate phosphodiesterase delta-4): enables, ISS
- OPRM1: enables, ISS

G-protein beta-subunit binding (molecular function, GO:0031681)
- CCT5: enables, ISS

GABA-A receptor activity (molecular function, GO:0004890)
- GABRA1: enables, ISS

GABA-gated chloride ion channel activity (molecular function, GO:0022851)
- GABRA1: enables, ISS; contributes to, ISS

GDP binding (molecular function, GO:0019003)
- RAB5A: enables, ISS
- RAB8A: enables, ISS
- RAP1B: enables, ISS
- RAB2A: enables, ISS
- SRP54: enables, ISS

GDP-D-glucose phosphorylase activity (molecular function, GO:0080048)
- GDPGP1: enables, ISS

GPI anchor phospholipase C activity (molecular function, GO:0140335)
- GDPD4 (Glycerophosphodiester phosphodiesterase 6): enables, ISS

GPI-mannose ethanolamine phosphate phosphodiesterase activity (molecular function, GO:0062050)
- MPPE1: enables, ISS

GTP binding (molecular function, GO:0005525)
- TUBA1B: enables, ISS
- LSG1: enables, ISS
- ATL1: enables, ISS
- RAB1B: enables, ISS
- RAN: enables, ISS
- RAB5A: enables, ISS
- RAB8A: enables, ISS
- TUBB3: enables, ISS
- RAP1B: enables, ISS
- RAB2A: enables, ISS
- RALB: enables, ISS
- SRP54: enables, ISS

GTPase activator activity (molecular function, GO:0005096)
- ARFGAP3: enables, ISS
- RGS8: enables, ISS

GTPase activity (molecular function, GO:0003924)
- MMUT (Methylmalonyl-CoA mutase, mitochondrial): enables, ISS
- ATL2: enables, ISS
- TUBA1B: enables, ISS
- RAB3A: enables, ISS
- LSG1: enables, ISS
- CDC42: enables, ISS
- DIRAS2 (GTP-binding protein Di-Ras2): enables, ISS
- ATL1: enables, ISS
- RAB1B: enables, ISS
- GNAI2: enables, ISS
- TUBA4A (Tubulin alpha-4A chain): enables, ISS
- Q4R5H4: enables, ISS
- GPN2 (GPN-loop GTPase 2): enables, ISS
- RAN: enables, ISS
- RAB5A: enables, ISS
- RAB8A: enables, ISS
- ARL8B: enables, ISS
- RAP1B: enables, ISS
- RAB2A: enables, ISS
- ARF1: enables, ISS
- RALB: enables, ISS
- SRP54: enables, ISS; contributes to, ISS

GTPase-dependent fusogenic activity (molecular function, GO:0140523)
- ATL2: enables, ISS
- ATL1: enables, ISS

Glc2Man9GlcNAc2 oligosaccharide glucosidase activity (molecular function, GO:0106407)
- GANAB: enables, ISS

Hsp70 protein binding (molecular function, GO:0030544)
- CYP1A1: enables, ISS
- CYP2E1 (Cytochrome P450 2E1): enables, ISS

Hsp90 protein binding (molecular function, GO:0051879)
- CYP1A1: enables, ISS
- CYP2E1: enables, ISS

K63-linked polyubiquitin modification-dependent protein binding (molecular function, GO:0070530)
- ATRIP (ATR-interacting protein): enables, ISS

L-alanine:glyoxylate transaminase activity (molecular function, GO:0008453)
- MGAT4A: enables, ISS

L-aspartate:2-oxoglutarate transaminase activity (molecular function, GO:0004069)
- GOT2: enables, ISS
- GOT1: enables, ISS

L-cysteine:2-oxoglutarate transaminase activity (molecular function, GO:0047801)
- GOT1: enables, ISS

L-cystine L-cysteine-lyase (deaminating) activity (molecular function, GO:0044540)
- CTH: enables, ISS

L-glutamine transmembrane transporter activity (molecular function, GO:0015186)
- SLC1A5: enables, ISS

L-iditol 2-dehydrogenase (NAD+) activity (molecular function, GO:0003939)
- SORD: enables, ISS

L-lactate dehydrogenase (NAD+) activity (molecular function, GO:0004459)
- LDHB (L-lactate dehydrogenase B chain): enables, ISS
- LDHA (L-lactate dehydrogenase A chain): enables, ISS

L-leucine binding (molecular function, GO:0070728)
- SESN1: enables, ISS

L-malate dehydrogenase (NAD+) activity (molecular function, GO:0030060)
- MDH2: enables, ISS

MAP kinase serine/threonine phosphatase activity (molecular function, GO:1990439)
- PPA1 (Inorganic pyrophosphatase): enables, ISS

MDM2/MDM4 family protein binding (molecular function, GO:0097371)
- PSME3: enables, ISS

MHC class II protein complex binding (molecular function, GO:0023026)
- CD4: enables, ISS

N-acylsphingosine amidohydrolase activity (molecular function, GO:0017040)
- ASAH1: enables, ISS

N4-(beta-N-acetylglucosaminyl)-L-asparaginase activity (molecular function, GO:0003948)
- AGA (N(4)-(beta-N-acetylglucosaminyl)-L-asparaginase): enables, ISS

N6-methyladenosine-containing RNA reader activity (molecular function, GO:1990247)
- YTHDF2: enables, ISS

NAD binding (molecular function, GO:0051287)
- AHCY (Adenosylhomocysteinase): enables, ISS
- HPGD: enables, ISS

NAD+ binding (molecular function, GO:0070403)
- HPGD: enables, ISS

NAD+ diphosphatase activity (molecular function, GO:0000210)
- NUDT12: enables, ISS

NAD+ synthase (glutamine-hydrolyzing) activity (molecular function, GO:0003952)
- NADSYN1: enables, ISS

NAD+-protein-arginine ADP-ribosyltransferase activity (molecular function, GO:0106274)
- SIRT6: enables, ISS

NAD+-protein-lysine ADP-ribosyltransferase activity (molecular function, GO:0140804)
- SIRT6: enables, ISS

NAD-dependent protein demyristoylase activity (molecular function, GO:0140773)
- SIRT6: enables, ISS
- SIRT2: enables, ISS

NAD-dependent protein depalmitoylase activity (molecular function, GO:0140774)
- SIRT6: enables, ISS
- SIRT2: enables, ISS

NAD-dependent protein lysine deacetylase activity (molecular function, GO:0034979)
- SIRT6: enables, EXP PMID:30135584; enables, ISS
- SIRT2: enables, ISS

NADH dehydrogenase (ubiquinone) activity (molecular function, GO:0008137)
- NDUFS1: enables, ISS; contributes to, ISS
- NDUFS8: enables, ISS; contributes to, ISS
- MT-ND5: enables, ISS
- NDUFV1: enables, ISS
- MT-ND4L (NADH-ubiquinone oxidoreductase chain 4L): enables, ISS

NADH dehydrogenase activity (molecular function, GO:0003954)
- NDUFS8: contributes to, ISS

NADH pyrophosphatase activity (molecular function, GO:0035529)
- NUDT12: enables, ISS

NADPH pyrophosphatase activity (molecular function, GO:0010943)
- NUDT12: enables, ISS

NFAT protein binding (molecular function, GO:0051525)
- FOXP3: enables, ISS

NuRD complex binding (molecular function, GO:0120325)
- ZNF827: enables, ISS

O-acyl-L-carnitine transmembrane transporter activity (molecular function, GO:0015227)
- SLC25A20: enables, ISS

O-methyltransferase activity (molecular function, GO:0008171)
- HENMT1: enables, ISS

P-type calcium transporter activity (molecular function, GO:0005388)
- Q4R8B2: enables, ISS

P-type transmembrane transporter activity (molecular function, GO:0140358)
- ATP13A3: enables, ISS

PDZ domain binding (molecular function, GO:0030165)
- G7PM54: enables, ISS

RNA NAD-cap (NMN-forming) hydrolase activity (molecular function, GO:0110153)
- NUDT12: enables, ISS

RNA binding (molecular function, GO:0003723)
- ADAT1: enables, ISS
- RBMX: enables, ISS
- NOVA1: enables, ISS
- MDH2: enables, ISS
- RNMT: enables, ISS
- NCL (Nucleolin): enables, ISS
- EIF3D: enables, ISS
- RBM4: enables, ISS

RNA endonuclease activity (molecular function, GO:0004521)
- FASTKD5: enables, ISS

RNA helicase activity (molecular function, GO:0003724)
- DDX5: enables, ISS
- DDX1: enables, ISS

RNA ligase (GTP) activity (molecular function, GO:0170057)
- RTCB: enables, ISS

RNA methyltransferase activity (molecular function, GO:0008173)
- HENMT1: enables, ISS

RNA nuclease activity (molecular function, GO:0004540)
- RNASE2: enables, IDA PMID:9826755

RNA polymerase I core promoter sequence-specific DNA binding (molecular function, GO:0001164)
- TAF1B: enables, ISS
- TBP: enables, ISS

RNA polymerase II cis-regulatory region sequence-specific DNA binding (molecular function, GO:0000978)
- RBMX: enables, ISS
- RFX2: enables, ISS
- SARS1: enables, ISS
- TP53: enables, ISS
- FOXP3: enables, ISS

RNA polymerase II complex binding (molecular function, GO:0000993)
- GTF2B: enables, ISS

RNA polymerase II core promoter sequence-specific DNA binding (molecular function, GO:0000979)
- GTF2B: enables, ISS

RNA polymerase II-specific DNA-binding transcription factor binding (molecular function, GO:0061629)
- Q4R3H3: enables, ISS
- Q4R3D3: enables, ISS

RNA polymerase III general transcription initiation factor activity (molecular function, GO:0000995)
- TBP: enables, ISS

RNA polymerase III type 3 promoter sequence-specific DNA binding (molecular function, GO:0001006)
- BRF2: enables, ISS

RNA sequestering activity (molecular function, GO:0140610)
- IFIT1: enables, ISS

RNA-3'-phosphate cyclase activity (molecular function, GO:0003963)
- RTCA (RNA 3'-terminal phosphate cyclase): enables, ISS

Rab GDP-dissociation inhibitor activity (molecular function, GO:0005093)
- GDI1: enables, ISS

S-adenosyl-L-methionine binding (molecular function, GO:1904047)
- TFB1M: enables, ISS

S-adenosylmethionine-dependent methyltransferase activity (molecular function, GO:0008757)
- DCPH1: NOT enables, ISS; enables, ISS

S-nitrosoglutathione reductase (NADPH) activity (molecular function, GO:0160163)
- CBR1: enables, ISS

SH2 domain binding (molecular function, GO:0042169)
- GNB2L1: enables, ISS

TORC2 complex binding (molecular function, GO:1904841)
- SIRT6: enables, ISS

U4atac snRNA binding (molecular function, GO:0030622)
- SNU13: enables, ISS

U6 snRNA binding (molecular function, GO:0017070)
- RBM22: enables, ISS
- LARP7: enables, ISS

UFM1 ligase activity (molecular function, GO:0061666)
- UFL1: enables, ISS

acetaldehyde dehydrogenase (NAD+) activity (molecular function, GO:0140087)
- ALDH1A1: enables, ISS

acetoacetate-CoA ligase activity (molecular function, GO:0030729)
- AACS (Acetoacetyl-CoA synthetase): enables, ISS

acetyl-CoA C-acyltransferase activity (molecular function, GO:0003988)
- HADHB (Trifunctional enzyme subunit beta, mitochondrial): enables, ISS

acetyl-CoA C-myristoyltransferase activity (molecular function, GO:0050633)
- HADHB: enables, ISS

acetylesterase activity (molecular function, GO:0008126)
- ABHD2: enables, ISS

acetylgalactosaminyltransferase activity (molecular function, GO:0008376)
- Q9N011: enables, ISS

acid phosphatase activity (molecular function, GO:0003993)
- G7NXZ7: enables, ISS

actin binding (molecular function, GO:0003779)
- PPP1R42 (Protein phosphatase 1 regulatory subunit 42): enables, ISS

actin filament binding (molecular function, GO:0051015)
- PICK1: enables, ISS
- CFL1: enables, ISS
- G7P4P6: enables, ISS

acyl-CoA dehydrogenase activity (molecular function, GO:0003995)
- ACADVL: enables, ISS
- Q4R5B7: enables, ISS
- ACADM: enables, ISS

acyltransferase activity (molecular function, GO:0016746)
- CPT2: enables, ISS

acyltransferase activity, transferring groups other than amino-acyl groups (molecular function, GO:0016747)
- PLD3: enables, ISS (has input 1-oleoyl-sn-glycerol; has input CHEBI:232394; has output (S,S)-bis-(3-oleoylglycero)-1-phosphate(1-); has output glycerol; part of positive regulation of intralumenal vesicle formation)

adenosylhomocysteinase activity (molecular function, GO:0004013)
- AHCY: enables, ISS

adenylate cyclase inhibiting G protein-coupled glutamate receptor activity (molecular function, GO:0001640)
- GRIK3: enables, ISS

adipokinetic hormone binding (molecular function, GO:0097004)
- CMKLR2: enables, ISS

adipokinetic hormone receptor activity (molecular function, GO:0097003)
- CMKLR2: enables, ISS

alcohol dehydrogenase (NADP+) activity (molecular function, GO:0008106)
- CBR1: enables, ISS

alcohol sulfotransferase activity (molecular function, GO:0004027)
- SULT2A1: enables, IDA PMID:31100221

aldehyde dehydrogenase (NAD+) activity (molecular function, GO:0004029)
- ALDH3A2: enables, ISS
- ALDH1A1: enables, EXP PMID:12576512

aldehyde oxidase activity (molecular function, GO:0004031)
- AOX2: enables, ISS

aldose reductase (NADPH) activity (molecular function, GO:0004032)
- HSD17B5: enables, ISS

alkane 1-monooxygenase activity (molecular function, GO:0018685)
- CYP4F45: enables, ISS

all-trans-retinol 13,14-reductase activity (molecular function, GO:0051786)
- RETSAT: enables, ISS PMID:15358783; enables, ISS

all-trans-retinol dehydrogenase (NAD+) activity (molecular function, GO:0004745)
- HSD17B5: enables, ISS

all-trans-retinyl-ester hydrolase, 11-cis retinol forming activity (molecular function, GO:0052885)
- G7NWZ1 (Retinoid isomerohydrolase): enables, ISS

alpha-1,3-mannosylglycoprotein 4-beta-N-acetylglucosaminyltransferase activity (molecular function, GO:0008454)
- MGAT4A: enables, ISS

alpha-actinin binding (molecular function, GO:0051393)
- ACTN1: enables, ISS

alpha-glucosidase activity (molecular function, GO:0090599)
- GANAB: enables, ISS

alpha-ketoglutarate transmembrane transporter activity (molecular function, GO:0015139)
- SLC22A6: enables, ISS

alpha-mannosidase activity (molecular function, GO:0004559)
- MAN2B1 (Lysosomal alpha-mannosidase): enables, ISS

amidinotransferase activity (molecular function, GO:0015067)
- GATM (Glycine amidinotransferase, mitochondrial): enables, ISS

aminobutyraldehyde dehydrogenase (NAD+) activity (molecular function, GO:0019145)
- ALDH1A1: enables, ISS

ammonium channel activity (molecular function, GO:0008519)
- Rh50: enables, ISS

amyloid-beta binding (molecular function, GO:0001540)
- Q4R461: enables, ISS
- APOE: enables, ISS

androgen binding (molecular function, GO:0005497)
- SLC39A9: enables, ISS
- AR: enables, ISS

androsterone dehydrogenase [NAD(P)+] activity (molecular function, GO:0047023)
- AKR1C1: enables, ISS
- AKR1C4: enables, ISS
- HSD17B5: enables, ISS

antiporter activity (molecular function, GO:0015297)
- SLC22A6: enables, IDA PMID:15846473
- SLC22A8: enables, ISS

arachidonate binding (molecular function, GO:0050544)
- ALOX5AP (Arachidonate 5-lipoxygenase-activating protein): enables, ISS

arachidonate epoxygenase activity (molecular function, GO:0008392)
- CYP4F45: enables, ISS

aralkylamine N-acetyltransferase activity (molecular function, GO:0004059)
- G7PSV9: enables, ISS

argininosuccinate lyase activity (molecular function, GO:0004056)
- ASL: enables, ISS

arginyl-tRNA--protein transferase activity (molecular function, GO:0004057)
- ATE1 (Arginyl-tRNA--protein transferase 1): enables, ISS

aryl sulfotransferase activity (molecular function, GO:0004062)
- SULT1A1: enables, ISS
- SULT1C4: enables, IDA PMID:31100221

arylsulfatase activity (molecular function, GO:0004065)
- ARSL (Arylsulfatase L): enables, ISS

asparaginase activity (molecular function, GO:0004067)
- ASRGL1: enables, ISS

asparagine-tRNA ligase activity (molecular function, GO:0004816)
- NARS1: enables, ISS

aspartate:glutamate, proton antiporter activity (molecular function, GO:0000515)
- SLC25A13: enables, ISS (occurs in mitochondrial inner membrane); enables, ISS

aspartic endopeptidase activity, intramembrane cleaving (molecular function, GO:0042500)
- PSEN1: enables, ISS

aspartic-type endopeptidase activity (molecular function, GO:0004190)
- REN (Renin): enables, ISS

benzaldehyde dehydrogenase (NAD+) activity (molecular function, GO:0018479)
- ALDH1A1: enables, ISS

beta,beta-carotene-9',10'-cleaving oxygenase activity (molecular function, GO:0102076)
- BCO2: enables, ISS

beta-aspartyl-peptidase activity (molecular function, GO:0008798)
- ASRGL1: enables, ISS

beta-catenin binding (molecular function, GO:0008013)
- RNF220: enables, ISS
- AR: enables, ISS

beta-galactosidase activity (molecular function, GO:0004565)
- GLB1 (Beta-galactosidase): enables, ISS
- GLB1L (Beta-galactosidase-1-like protein): enables, ISS

beta-glucuronidase activity (molecular function, GO:0004566)
- KL (Klotho): enables, ISS

beta-tubulin binding (molecular function, GO:0048487)
- DNAI7 (Dynein axonemal intermediate chain 7): enables, ISS

bicarbonate channel activity (molecular function, GO:0160133)
- BEST1: enables, ISS

bicarbonate transmembrane transporter activity (molecular function, GO:0015106)
- CFTR: enables, ISS

bile acid binding (molecular function, GO:0032052)
- AKR1C1: enables, ISS

bile-salt sulfotransferase activity (molecular function, GO:0047704)
- SULT2A1: enables, ISS

bioactive lipid receptor activity (molecular function, GO:0045125)
- FFAR1: enables, ISS

branched-chain 2-oxo acid dehydrogenase activity (molecular function, GO:0003863)
- BCKDHA: enables, ISS; contributes to, ISS

bubble DNA binding (molecular function, GO:0000405)
- HMGB1: enables, ISS

cadmium ion binding (molecular function, GO:0046870)
- MT3: enables, ISS

calcium channel activity (molecular function, GO:0005262)
- MCOLN1: enables, ISS

calcium ion binding (molecular function, GO:0005509)
- G7NZV9 (Troponin C, slow skeletal and cardiac muscles): enables, ISS
- RGN: enables, ISS
- BGLAP: enables, NAS PMID:6978733
- MICU1: enables, ISS
- CALR: enables, ISS
- Q4R8B2: enables, ISS
- CAPN3: enables, ISS
- CABS1: enables, ISS
- KCNIP4: enables, ISS
- SLC25A13: enables, ISS

calcium ion sensor activity (molecular function, GO:0061891)
- MICU1: enables, ISS

calcium-dependent cysteine-type endopeptidase activity (molecular function, GO:0004198)
- CAPN2: enables, ISS
- CAPN1: enables, ISS
- CAPN3: enables, ISS

calmodulin binding (molecular function, GO:0005516)
- FAS (Tumor necrosis factor receptor superfamily member 6): enables, ISS
- CDK5RAP2: enables, ISS
- DRC9: enables, ISS

carbonyl reductase (NADPH) activity (molecular function, GO:0004090)
- CBR1: enables, ISS

carboxylic acid binding (molecular function, GO:0031406)
- AKR1C1: enables, ISS

cardiolipin binding (molecular function, GO:1901612)
- G7NWZ1: enables, ISS
- SPATA18: enables, ISS

carnitine O-octanoyltransferase activity (molecular function, GO:0008458)
- CPT2: enables, ISS

carnitine O-palmitoyltransferase activity (molecular function, GO:0004095)
- CPT2: enables, ISS

catalytic activity (molecular function, GO:0003824)
- CAPN3: enables, ISS

ceramide binding (molecular function, GO:0097001)
- LAPTM4B: enables, ISS

channel activity (molecular function, GO:0015267)
- TMEM266 (Transmembrane protein 266): NOT enables, ISS

chemoattractant activity (molecular function, GO:0042056)
- Q95K97: enables, ISS

chitin binding (molecular function, GO:0008061)
- FIBCD1 (Fibrinogen C domain-containing protein 1): enables, ISS

chlordecone reductase activity (molecular function, GO:0047743)
- AKR1C4: enables, ISS

chloride channel activity (molecular function, GO:0005254)
- CFTR: enables, ISS

chloride channel inhibitor activity (molecular function, GO:0019869)
- CFTR: enables, ISS

chloride channel regulator activity (molecular function, GO:0017081)
- NHERF1: enables, ISS

chloride transmembrane transporter activity (molecular function, GO:0015108)
- CFTR: enables, ISS

cholesterol O-acyltransferase activity (molecular function, GO:0034736)
- SOAT1: enables, ISS

cholesterol binding (molecular function, GO:0015485)
- APOD: enables, ISS
- Tmem97: enables, ISS
- SOAT1: enables, ISS

cholesterol monooxygenase (side-chain-cleaving) activity (molecular function, GO:0008386)
- CYP11A1: enables, ISS

cholesterol transfer activity (molecular function, GO:0120020)
- CETP: enables, IDA PMID:24293641

choline transmembrane transporter activity (molecular function, GO:0015220)
- SLC35F5: enables, ISS

chondroitin sulfate binding (molecular function, GO:0035374)
- RTN4R: enables, ISS

chromatin DNA binding (molecular function, GO:0031490)
- SIRT6: enables, ISS

chromatin binding (molecular function, GO:0003682)
- RBMX: enables, ISS
- ACTRT1: enables, ISS
- DNAJC2: enables, ISS
- EZH2: enables, ISS
- MEIOB: enables, ISS
- ZNF274: enables, ISS
- DDX1: enables, ISS
- SIRT2: enables, ISS
- PCNA: enables, ISS

cis-regulatory region sequence-specific DNA binding (molecular function, GO:0000987)
- Pou5f1: enables, ISS
- A0A2K5U0U5: enables, ISS

cis-trans isomerase activity (molecular function, GO:0016859)
- PIN1: enables, ISS

citrate synthase activity (molecular function, GO:0036440)
- CS: enables, ISS

clathrin heavy chain binding (molecular function, GO:0032050)
- LMBRD1: enables, ISS

cobalamin binding (molecular function, GO:0031419)
- MMUT: enables, ISS

copper ion binding (molecular function, GO:0005507)
- PRNP (Major prion protein): enables, ISS
- SOD1: enables, ISS
- SNCA (Alpha-synuclein): enables, ISS
- IL1A: enables, ISS
- MT3: enables, ISS
- TP53: enables, ISS

cortisol dehydrogenase (NADP+) activity (molecular function, GO:0102196)
- HSD11B1L (Hydroxysteroid 11-beta-dehydrogenase 1-like protein): enables, ISS

creatine kinase activity (molecular function, GO:0004111)
- G7PXW6: enables, ISS

cyclin-dependent protein serine/threonine kinase inhibitor activity (molecular function, GO:0004861)
- Q4R993: enables, ISS

cystathionine beta-synthase activity (molecular function, GO:0004122)
- CBS: enables, ISS

cystathionine gamma-lyase activity (molecular function, GO:0004123)
- CTH: enables, ISS

cysteine-tRNA ligase activity (molecular function, GO:0004817)
- CARS1: enables, ISS

cysteine-type deubiquitinase activity (molecular function, GO:0004843)
- UCHL1 (Ubiquitin carboxyl-terminal hydrolase isozyme L1): enables, ISS
- ZUP1 (Zinc finger-containing ubiquitin peptidase 1): enables, ISS
- USP50: enables, ISS
- USP16: enables, ISS
- TNFAIP3: enables, ISS

cysteine-type endopeptidase activity (molecular function, GO:0004197)
- CTSB (Cathepsin B): enables, ISS
- CASP3: enables, ISS
- LGMN: enables, ISS
- USP16: enables, ISS
- I7GIH6: enables, ISS

cysteine-type peptidase activity (molecular function, GO:0008234)
- CAPN3: enables, ISS

cytidine deaminase activity (molecular function, GO:0004126)
- APOBEC3G: enables, ISS
- CDADC1: enables, ISS

cytidine kinase activity (molecular function, GO:0043771)
- UCK1: enables, ISS

cytochrome-b5 reductase activity, acting on NAD(P)H (molecular function, GO:0004128)
- CYB5R3: enables, ISS

cytochrome-b5 reductase activity, acting on NADH (molecular function, GO:0090524)
- CYB5R3: enables, ISS

cytochrome-c oxidase activity (molecular function, GO:0004129)
- MT-CO2 (Cytochrome c oxidase subunit 2): enables, ISS; contributes to, ISS

cytokine activity (molecular function, GO:0005125)
- GDF15: enables, ISS

cytokine binding (molecular function, GO:0019955)
- Pou5f1: enables, ISS

dCMP kinase activity (molecular function, GO:0036431)
- AK8: enables, ISS
- AK7: enables, ISS

dCTP deaminase activity (molecular function, GO:0008829)
- CDADC1: enables, ISS

damaged DNA binding (molecular function, GO:0003684)
- SIRT6: enables, ISS

deoxynucleotide transmembrane transporter activity (molecular function, GO:0030233)
- SLC25A19: NOT enables, ISS

deubiquitinase activator activity (molecular function, GO:0035800)
- WDR48: enables, ISS

diacylglycerol lipase activity (molecular function, GO:0120516)
- ABHD2: enables, ISS

dihydrolipoyl dehydrogenase (NADH) activity (molecular function, GO:0004148)
- DLD: enables, ISS

dipeptidase activity (molecular function, GO:0016805)
- DPEP3 (Dipeptidase 3): enables, ISS

dipeptidyl-peptidase activity (molecular function, GO:0008239)
- CTSC (Dipeptidyl peptidase 1): enables, ISS

disulfide oxidoreductase activity (molecular function, GO:0015036)
- TMX2: enables, ISS

dol-P-Man:GlcN-acyl-PI alpha-1,4-mannosyltransferase activity (molecular function, GO:0180041)
- PIGM: enables, ISS

dopachrome isomerase activity (molecular function, GO:0004167)
- MIF (Macrophage migration inhibitory factor): enables, ISS

dopamine:sodium symporter activity (molecular function, GO:0005330)
- SLC6A3: enables, ISS

double-stranded DNA 3'-5' DNA exonuclease activity (molecular function, GO:0008311)
- RAD9A (Cell cycle checkpoint control protein RAD9A): enables, ISS

double-stranded DNA binding (molecular function, GO:0003690)
- WDR48: enables, ISS

dynein complex binding (molecular function, GO:0070840)
- PPP1R42: enables, ISS
- DNAAF8: enables, ISS
- CFAP100: enables, ISS

electron transfer activity (molecular function, GO:0009055)
- ETFA: enables, ISS

endopeptidase activity (molecular function, GO:0004175)
- TPP1: enables, ISS PMID:14609438
- CTSB: enables, ISS
- CASP3: enables, ISS

endoplasmic reticulum signal sequence receptor activity (molecular function, GO:0030942)
- SRP54: enables, ISS

endothelin receptor activity (molecular function, GO:0004962)
- EDNRB: enables, ISS

enterobactin binding (molecular function, GO:1903981)
- ALB (Albumin): enables, ISS

enzyme binding (molecular function, GO:0019899)
- DHCR24: enables, ISS
- Q4R7N0: enables, ISS
- I7GAS4: enables, ISS

enzyme inhibitor activity (molecular function, GO:0004857)
- DYNLL1: enables, ISS

enzyme-substrate adaptor activity (molecular function, GO:0140767)
- PPP2R2A: enables, ISS

ephrin receptor activity (molecular function, GO:0005003)
- EPHA2: enables, ISS

epidermal growth factor receptor activity (molecular function, GO:0005006)
- EFEMP1: enables, ISS

epidermal growth factor receptor binding (molecular function, GO:0005154)
- EFEMP1: enables, ISS

erythropoietin receptor binding (molecular function, GO:0005128)
- EPO: enables, ISS

estradiol 17-beta-dehydrogenase [NAD(P)+] activity (molecular function, GO:0004303)
- HSD17B12 (Very-long-chain 3-oxoacyl-CoA reductase): enables, ISS
- AKR1C1: enables, ISS
- AKR1C4: enables, ISS

estrogen 16-alpha-hydroxylase activity (molecular function, GO:0101020)
- CYP1A1: enables, ISS
- CYP1A2: enables, ISS

estrogen 2-hydroxylase activity (molecular function, GO:0101021)
- CYP1A1: enables, ISS
- CYP1A2: enables, ISS

eukaryotic initiation factor 4E binding (molecular function, GO:0008190)
- G7NYZ8 (Eukaryotic translation initiation factor 4 gamma 1): enables, ISS

eukaryotic initiation factor 4G binding (molecular function, GO:0031370)
- Q4R7N0: enables, ISS
- I7GAS4: enables, ISS

eukaryotic translation initiation factor 2alpha kinase activity (molecular function, GO:0004694)
- EIF2AK1: enables, ISS; enables, ISS (part of positive regulation of mitophagy; part of protein localization to mitochondrion)

extracellular ligand-gated monoatomic ion channel activity (molecular function, GO:0005230)
- GRIA2: enables, ISS

extracellularly glutamate-gated ion channel activity (molecular function, GO:0005234)
- GRIK2: enables, ISS

farnesal dehydrogenase (NAD+) activity (molecular function, GO:0120553)
- ALDH3A2: enables, ISS

farnesylcysteine lyase activity (molecular function, GO:0102149)
- PCYOX1 (Prenylcysteine oxidase 1): enables, ISS

fatty acid 2-hydroxylase activity (molecular function, GO:0080132)
- FA2H: enables, ISS

fatty acid binding (molecular function, GO:0005504)
- FFAR4: enables, ISS

fatty acid elongase activity (molecular function, GO:0009922)
- ELOVL4: enables, ISS
- ELOVL5: enables, ISS

fatty aldehyde dehydrogenase (NAD+) activity (molecular function, GO:0102673)
- ALDH3A2: enables, ISS

ferrous iron binding (molecular function, GO:0008198)
- DPH3: enables, ISS

ferroxidase activity (molecular function, GO:0004322)
- FXN: enables, ISS

fibroblast growth factor receptor binding (molecular function, GO:0005104)
- Q95K97: enables, ISS

flavin adenine dinucleotide binding (molecular function, GO:0050660)
- ACADVL: enables, ISS
- AOX2: enables, ISS

follicle-stimulating hormone activity (molecular function, GO:0016913)
- FSHB: enables, IDA PMID:10612425; enables, ISS
- CGA: enables, IDA PMID:10612425; enables, ISS

follicle-stimulating hormone receptor activity (molecular function, GO:0004963)
- FSHR: enables, ISS

four-way junction DNA binding (molecular function, GO:0000400)
- HMGB1: enables, ISS
- A0A2K5U0U5: enables, ISS

fructose 6-phosphate aldolase activity (molecular function, GO:0097023)
- DCPH1: enables, ISS

fructose-1-phosphatase activity (molecular function, GO:0103026)
- DCPH1: enables, ISS

fructose-bisphosphate aldolase activity (molecular function, GO:0004332)
- ALDOC: enables, ISS

fumarate hydratase activity (molecular function, GO:0004333)
- FH: enables, ISS

galactosyltransferase activity (molecular function, GO:0008378)
- Q4R5X4: enables, ISS

gamma-aminobutyric acid transmembrane transporter activity (molecular function, GO:0015185)
- SLC32A1: enables, ISS

gamma-aminobutyric acid:proton antiporter activity (molecular function, GO:0140800)
- SLC32A1: enables, ISS

gamma-aminobutyric acid:sodium:chloride symporter activity (molecular function, GO:0005332)
- SLC6A13 (Sodium- and chloride-dependent GABA transporter 2): enables, ISS

gamma-butyrobetaine dioxygenase activity (molecular function, GO:0008336)
- BBH: enables, ISS

ganglioside GM1 binding (molecular function, GO:1905573)
- RTN4R: enables, ISS

ganglioside GT1b binding (molecular function, GO:1905576)
- RTN4R: enables, ISS

geranylgeranyl diphosphate reductase activity (molecular function, GO:0102067)
- HSD17B5: enables, ISS

glucan 1,3-alpha-glucosidase activity (molecular function, GO:0033919)
- GANAB: enables, ISS

gluconolactonase activity (molecular function, GO:0004341)
- RGN: enables, ISS

glucose-6-phosphate 1-epimerase activity (molecular function, GO:0047938)
- GPI: enables, ISS

glucose-6-phosphate isomerase activity (molecular function, GO:0004347)
- GPI: enables, ISS

glucuronosyl-N-acetylgalactosaminyl-proteoglycan 4-beta-N-acetylgalactosaminyltransferase activity (molecular function, GO:0047238)
- Q9N011: enables, ISS

glucuronosyltransferase activity (molecular function, GO:0015020)
- Q9N011: enables, ISS

glucuronylgalactosylproteoglycan 4-beta-N-acetylgalactosaminyltransferase activity (molecular function, GO:0047237)
- Q9N011: enables, ISS

glutamate receptor activity (molecular function, GO:0008066)
- GRM4: enables, ISS

glutamate receptor binding (molecular function, GO:0035254)
- SYNDIG1: enables, ISS

glutamate-gated calcium ion channel activity (molecular function, GO:0022849)
- GRIA3: enables, ISS
- GRIA1: enables, ISS
- GRIK2: enables, ISS
- GRIK1 (Glutamate receptor ionotropic, kainate 1): enables, ISS

glutamate-gated receptor activity (molecular function, GO:0004970)
- GRIA2: enables, ISS
- GRIA3: enables, ISS
- GRIK3: enables, ISS
- GRIA1: enables, ISS
- GRIK2: enables, ISS
- GRIA4: enables, ISS

glutamate-tRNA ligase activity (molecular function, GO:0004818)
- EARS2 (Nondiscriminating glutamyl-tRNA synthetase EARS2, mitochondrial): enables, ISS

glutamate-tRNA(Gln) ligase activity (molecular function, GO:0050561)
- EARS2: enables, ISS

glutamine synthetase activity (molecular function, GO:0004356)
- GLUL: enables, ISS

glutaminyl-peptide cyclotransferase activity (molecular function, GO:0016603)
- QPCTL: enables, ISS

Organism: Macaca fascicularis
